Disease: Erythropoietic Protoporphyria
Species: Homo sapiens
Database: DisGeNET, curated associations
UMLS: C0162568
Class: Disease or Syndrome

Associated genes (4):
- FECH (ferrochelatase): score 0.80; CTD, GENOMICS_ENGLAND; 6 papers
- AREG (amphiregulin): score 0.30; CTD; 1 papers
- BTC (betacellulin): score 0.30; CTD; 1 papers
- EREG (epiregulin): score 0.30; CTD; 1 papers
